Nkx3-1 (NK3 homeobox 1)
Mus musculus, ChIP-Atlas target genes

Method: ChIP-seq peaks within 1 kb of the transcription start site, averaged over public experiments; at most 1,000 genes are listed

Genes ranked by mean peak score (1000):
Ahcyl2 Fanca Cish Por Pdzk1 Cyp3a57 Slc5a9 9530002B09Rik Tox4 Rab2b Mrgpra9 Ralbp1 Prelid3b Leap2 Ppfibp2 Rbbp8nl Gsk3b Yipf7 Dis3l Mdfic Ifit1bl1 Atxn2 Smco4 Fam24a Dctn6
BC016579 Slc10a5 Lct Epb41l1 Gpsm2 Syt8 Bricd5 Tmc7 Gal3st4 Rsrc1 Cxcl13 H6pd Mtln Pias2 Zbtb37 Doc2b Krtap2-20 Sc5d Heyl Itga3 Rgs14 Il15 Exoc8 Rccd1 Dad1
Abhd4 Brpf3 Gabarap Abcb5 Aox1 Slc15a2 Gna14 Slc5a1 Phf2 Hoxa11 Timm21 Fbxo15 Pdik1l Glce Il2rg Or5c1 Rps21 Abca5 Rbm47 Pate9 Cited2 Mab21l3 Atxn7l1 Rp1 Rrm1
Uqcrq Acadl Pnrc1 Dlgap1 Shmt1 Pnliprp1 Get1 Crybg1 Bcl2l14 Gramd1c Hgf Acsm3 Rasa2 Pmp22 Mtrnr2l7 Frrs1 Lsm4 Sash1 Smim31 Abcg8 Abcg5 Arhgap32 Sgk1 Tdrd7 Prss48
Anks6 Grk3 Elac1 Btbd3 Ift22 Mtus1 Slco1a5 Pkn1 Slc25a35 Dstn Tle4 E4f1 Or6c202 Pros1 Umps Foxa1 Pter Mknk1 Phf19 Fmo2 Lama3 Serinc3 Coa4 Ivd Krt4
Cetn3 Slc22a22 Gemin4 Dbil5 Golga3 Eppk1 Cyp2j5 Zfp408 Sdr42e1 Lrrc36 Wnt7b Pcdhgc3 Nr4a1 Setdb2 Gm45935 Cab39l Cnn3 Dapp1 Wdr26 Hoga1 Tst Mpst Slc25a3 Grhl2 Slc30a2
Slc38a7 Tifa Psen2 Gla Fuca2 Cldn8 Rnf180 Cat Pla2g6 Flcn Gdnf Fam3d Krt85 Krt83 Prrg2 Nosip Chmp4b Poc5 Slc12a8 Ten1 Acox1 Rtcb Shroom3 H4c18 Pde4b
Gcc2 Glb1l3 Smad5 Dennd10 Gpld1 Mapre2 Wipi1 Majin Slc28a2b Ebpl Wdr93 Pex11a Ces1d Papss1 Kbtbd3 Aasdhppt Crlf3 Rasgef1c Dnase1l2 Vwa2 Etv5 Tspan8 Fem1al Nipsnap3a Tcaf3
Asmt Gstm6 Nipal2 C3ar1 Psd4 Acyp1 Kif21a Kmt2a Zmynd8 Psmd7 Slx9 Aldh5a1 Gsdmd Rassf9 Sdcbp Zfp119b Bmpr1b Tmed2 Xdh Rab11fip3 Ldha Xab2 Pet100 Cd160 Cyb561
Pde8b Nat10 Sort1 Uap1 Zfp207 Ccdc142 Saal1 Nhsl1 Zfp930 Rab5a Plekhs1 Mid1 Lcp1 Arhgef3 Nlrx1 Inmt Pnma1 Gprc6a Spty2d1 Traf3ip2 Fmn1 Gpr19 Fgl1 Hspbp1 Rab11a
Vta1 BC003965 Zfp750 Ptk2b Adh1 Ash2l Erbb3 Elf2 Upk1a Wdr81 Tent5d Stra6l Chmp1b2 Kif28 Mcrs1 Tbce Fhit Ces1e Pprc1 Efs Ubb Rab40c Abcc4 Sh3d19 H4c17
Cox18 Timm10b H4c3 Arfip2 Fitm2 Pdcd4 Slc52a3 Med6 Tjp2 Fas Usp5 Cdca3 Ttc22 Heatr5a Lats2 Egf Stk24 Hsdl2 Dync2i1 Ntpcr Casp7 Gask1b Akip1 Arhgap28 Rbm25
Frk Tmem38b Slc16a13 Slc46a3 Odf2 Igsf5 Gm11545 Igsf9 Tars1 Mospd3 Cant1 Slc12a6 Tmem89 Ppp1r36 Wdr45b Gabpa Atp5pf Abhd12 Nck1 Picalm Cpvl Lekr1 Nmt2 Clpx Chid1
Pum2 Or6s1 Gtf2ird2 Cyrib Commd10 Camsap3 Ddx50 Arfgef3 Zdhhc16 Exosc1 Hhipl2 Zdhhc7 Rnf225 Poc1a Gpr82 Gm1123 Tpra1 Zdhhc21 Mideas Lrit3 Atg2a Tmem154 Il7 Ang6 Tubgcp5
Gjc2 Hddc2 Lypd8l Tbc1d2b Smarca4 Rnf38 Tm9sf3 Pdcl Dnal1 Csnk1g2 Cracdl Zfp524 Fiz1 Pias3 Perp Pafah2 Lca5l Klf15 Pdp2 Nedd1 Ckap2l Sp8 Tsg101 Abhd11 Acss1
Wdr13 Ttc32 Abcf1 Trappc9 Rnf128 Gstt3 Ubxn2a Cxcl9 Ccdc120 Slc35c1 Frat1 Rab15 Pbld1 Lnx2 Hnrnpr Oasl1 Il15ra Ticam1 Pde6h Ccdc126 Tmem87a Orai3 Lpcat2 Mysm1 Gtf3c6
Mfsd2b 2010315B03Rik Tex14 Ptov1 Mapk12 Erln Rnf144b Magoh Dab2 Pym1 Acin1 Acnat2 Tnfrsf1a Hopx Sap30bp Recql5 Nolc1 Dcaf4 Ino80c Sack1b Ostc Kyat1 Paxip1 Tfdp2 Cobll1
Rpl7a Med22 Ints4 Cyp4a30b Fah Angptl6 Atp6v1h Lsm12 Poglut3 Tmem248 Nup133 Atp5mf Aldh3a2 Zfp719 Hmgcs2 Qars1 Tmem144 Rnf43 Gne Noxo1 Gfer Kmt2b Atp6v0d1 Itih2 Ccr3
Mbip Ap2m1 Xpo7 Crip2 Nos1ap Plscr5 Nudt13 Pfkm Ly6g6e Atf6 Gfod1 Zfp575 Ethe1 Pafah1b1 Med12 Serbp1 Rhbdf2 Retreg1 H4c2 Tmem147 Akr1b7 Dnajc16 Aadacl4fm4 Top3a Smcr8
Epg5 Dhx32 Ddx52 Zfp512 Snrpc Postn Crebzf Trmt2a Ranbp1 Mrpl45 Lzts3 Tollip Trim72 Iba57 Mia2 Tlr6 Slc26a8 Mapk14 Clec18a Ibtk Ift74 Pbsn Tmem65 Mtmr6 Abcf2
Tmem205 Commd5 Ccdc159 Rpl32l Ap4e1 Ascc1 Anapc16 Mcur1 Slco1a8 Fmc1 Adgrg7 Gadd45a Sptlc3 Proser2 Dusp12 Trappc8 Tomt Lamtor1 D630039A03Rik Vps33a Lims1 Srm Eci2 Cks2 Ppp1r8
Gm32856 H4c14 Tiam2 Supt5 Rragc Ndufc2 Dpy30 Atp9a Sp5 Zfp433 Gm32687 Dnajb4 Hikeshi Ear3 Ear12 Morf4l1 Tyw1 Sbds Rnf103 Ca5b Tbc1d25 Arln Dhrs13 Anapc1 Ttc17
Ndufaf7 Cebpz Psmg2 Cep76 Tbx3 Selenbp1 Insig1 Bnip3l Esyt1 Ipo8 Zmynd11 Ppt1 Depdc1b A630076J17Rik Ruvbl1 Dhx16 Arhgap17 Plekhn1 Stil Cited4 Ssbp1 Zfp268 Rab27b Gcfc2 Fut8
Mobp Kif15 Foxj3 Ciao3 Armc1 1110059G10Rik Gjb1 Garnl3 Nudt19 Slc16a14 Vps11 Tmem177 Timm10 Slc3a2 Esyt2 Nus1 Upf2 Neurl4 Luc7l Cntnap2 2810408A11Rik Ube2f Polr1f Sgms2 Cyth1
Tmem259 Prkar1b H2bc4 H2ac6 Dnaaf5 Zfp781a Ppp2r5b Psmb6 Polr2a Fam13a Eps8l1 Znrf3 Tnrc18 Tnfaip1 Ift20 Cd300ld3 Tut1 Rps15a Irgq Cacng2 Bcas1 Smu1 Ndufa9 Clptm1l Tpp2
Tfrc Amy1 Rtn4rl1 Tmem115 Vstm5 Cluh Tspan14 Cog7 Ccdc77 Tubgcp6 Coa6 Wdr7 Nup58 Siral2 Ergic2 Cmtm1 Tatdn2 Dtna Kxd1 Cthrc1 Naxd Eif2ak3 Tfcp2l1 Rab6a Blnk
B9d1 Or2ak5 Luc7l2 Trim2 Rps6ka2 Dcakd Celf2 H4c4 Dnajc19 Frg1 Pts Nlk Jakmip2 Psmd1 Pcnx3 Map3k11 Sf3b1 Prcc H2bc6 Gsdma Apbb3 Zfp622 Mrpl9 Hexim2 Tial1
Ogfrl1 Scn2b Stmnd1 Art3 Maz Zfp142 Srp72 Rpl22l1 Mrap2 Bcs1l Mgat4b Extl1 Casp8ap2 Pkn2 Lmo7 Ccdc186 Mcat Rpl3 Ifngr1 Bod1l Tmem41b Pik3ap1 Gp1ba Mrpl44 Cep70
Acat1 Taok1 Slc25a19 Map3k3 Triqk Pof1b Opa1 Rph3al Nod1 Sema4a Akt2 Cdk20 Dynlt2a2 Dynlt2a3 Flywch1 Slk Prickle2 Prkar1a Phf12 Mon2 Ist1 Trim68 Rbbp6 Uspl1 Timm13
Ctbp1 Utp25 Htra2 Tnfaip8l3 Slc30a4 Prkd3 Clcn3 Bclaf1 Akap8 Zcwpw2 Psmd3 Dusp23 Dapl1 Azi2 Tbc1d14 Laptm4a Urb1 Tti2 BC052040 Stxbp4 Stk40 Ppp6c Nvl Dcaf15 Cox11
Zfp692 Epha1 Cmpk1 Atp5mc3 Ms4a8a Clic4 Ppme1 C2cd3 H4f16 Rapgef4 Mal Ing5 Dtymk Faf1 Cdcp3 Ankrd22 Txn1 Plaur Zfp982 Thoc1 Naaladl2 Dvl2 Smc6 Man1b1 Gen1
Brms1 Trmo Tcf15 Ndufaf5 Esf1 Slc25a17 Klhl9 Catsperg1 Zfp317 Rpl5 Psmc4 Mtf2 Mettl17 Akr1b1 Uxt Arhgap12 Myc Hint3 Pou2f1 Megf8 Lonp1 Catsperd Txnrd1 Tlr5 Slc25a25
Igip Exoc5 Ap5m1 Map3k7 Glcci1 Trnt1 Trir Tcf3 Tob2 Mrps14 Arhgap11a Emc2 Cd9 Tmigd1 Sptssa Prss53 Scpep1 Prps1 Spin1 Cenpu Cnot6l Uck1 Decr2 Zkscan5 Map4k1
Eif3k Ttc9c Thumpd3 Hnrnpul2 Mthfr Rad51 Cox6c Vps33b Usp20 Slc45a4 Gpn3 Fam216a BC005624 Pigg Galnt11 Gpbp1 Cnot1 Ap2s1 Pdk2 Mapkapk5 Tsn Specc1 Hjurp Asxl2 A730008H23Rik
Washc2 Eogt Lcn6 Elp5 Ctdnep1 Rsbn1 Gatb Zan Fam178b Sart1 Vapb Nt5c3 Asb11 Akr1b10 Dnmt3b Bltp2 Trmt10a Nr2f2 Mttp Chp1 Erlin2 Snrnp70 Mt1 Mrps30 Klhl26
Spint2 Ppp1r35 Hax1 Ccdc91 Ubxn10 Swap70 Fam177a2 Fam177a Ddx49 Cope Hibadh Gstm1 Bud13 Napg Scrib Dhcr7 Etaa1 Ddx10 Ndufa10 Tmtc3 Mccc1 Cep290 Akap19 Lbp Fth1
Riok1 Plscr2 Plekhm1 Cage1 Tcf25 Rdm1 Sumf1 Kbtbd13 Fpgs Fam32a Txndc17 Pank1 Gatad2b Ell 4933427D14Rik Snrpb2 Csnk1d Tcaim Med17 Lmbrd1 Letm2 Rasd1 P3h1 Klhdc7a AU022252
Utp15 Smarcal1 Pcid2 Leprot Haus5 Cul4a Ankra2 Psmd8 Nck2 Dapk1 Tfap2c Nup54 Nqo2 Tmem203 Ndor1 Mtmr10 Klf9 Dusp16 Card14 Trim25 Slc35b1 Sh3bgrl2 Ergic3 6430550D23Rik Twf1
Gtf2b Ccdc14 Rpl27 Tmprss13 Nuf2 Larp4 Ric8a Lrrc8a Gpr146 Bet1l Pip5k1a Pfkfb2 Zeb1 Tbc1d8 Zfp869 Mmut Eprs1 Dnajc30 Cenpq Bud23 Zfp738 Eif4b Mycbp2 Hoxd8 Eif3f
Yif1b Tomm34 Rsf1 Myo9b Kifap3 Haus8 Aamdc Skic8 Rnf139 Unk Zfp661 Rap2b Nedd9 Bard1 Wdr43 Slc37a1 Eif2b5 Knl1 Cdk12 Atp1a1 Smn1 9130008F23Rik Sipa1l2 Pdss2 Dnttip2
